negative regulation of transmembrane receptor protein serine/threonine kinase signaling pathway
Homo sapiens, Harmonizome dataset GO Biological Process Annotations 2023

Any process that decreases the rate, frequency, or extent of the series of molecular signals generated as a consequence of a transmembrane receptor serine/threonine kinase binding to its physiological ligand. (Gene Ontology, GO_0090101)

Link: http://amigo.geneontology.org/amigo/term/GO_0090101
Set type: biological process
Association: gene-biological process associations from curated gene annotations
Measurement: association by literature curation

Genes (112):
- ACVR1 (activin A receptor type 1)
- ADAM17 (ADAM metallopeptidase domain 17)
- ADAMTSL2 (ADAMTS like 2)
- ARID4A (AT-rich interaction domain 4A)
- ARID4B (AT-rich interaction domain 4B)
- ASPN (asporin)
- BAMBI (BMP and activin membrane bound inhibitor)
- BCL9L (BCL9 like)
- BMP2 (bone morphogenetic protein 2)
- BMPER (BMP binding endothelial regulator)
- BRMS1 (BRMS1 transcriptional repressor and anoikis regulator)
- BRMS1L (BRMS1 like transcriptional repressor)
- CAPN5 (calpain 5)
- CAV1 (caveolin 1)
- CCN3 (cellular communication network factor 3)
- CD109 (CD109 molecule)
- CER1 (cerberus 1, DAN family BMP antagonist)
- CHRD (chordin)
- CHRDL1 (chordin like 1)
- CHRDL2 (chordin like 2)
- CIDEA (cell death inducing DFFA like effector a)
- CILP (cartilage intermediate layer protein)
- CRIM1 (cysteine rich transmembrane BMP regulator 1)
- DAND5 (DAN domain BMP antagonist family member 5)
- DKK1 (dickkopf Wnt signaling pathway inhibitor 1)
- DLX1 (distal-less homeobox 1)
- EID2 (EP300 interacting inhibitor of differentiation 2)
- EMILIN1 (elastin microfibril interfacer 1)
- FAM89B (family with sequence similarity 89 member B)
- FKBP1A (FKBP prolyl isomerase 1A)
- FST (follistatin)
- FSTL3 (follistatin like 3)
- GDF3 (growth differentiation factor 3)
- GPR155 (G protein-coupled receptor 155)
- GREM1 (gremlin 1, DAN family BMP antagonist)
- HDAC1 (histone deacetylase 1)
- HDAC2 (histone deacetylase 2)
- HIPK2 (homeodomain interacting protein kinase 2)
- HSPA1A (heat shock protein family A (Hsp70) member 1A)
- HTRA4 (HtrA serine peptidase 4)
- IGSF1 (immunoglobulin superfamily member 1)
- IL17RD (interleukin 17 receptor D)
- ING1 (inhibitor of growth family member 1)
- ING2 (inhibitor of growth family member 2)
- LDLRAD4 (low density lipoprotein receptor class A domain containing 4)
- LEMD3 (LEM domain containing 3)
- LRP1 (LDL receptor related protein 1)
- LRP2 (LDL receptor related protein 2)
- MAGI2 (membrane associated guanylate kinase, WW and PDZ domain containing 2)
- MTMR4 (myotubularin related protein 4)
- NBL1 (NBL1, DAN family BMP antagonist)
- NKX2-1 (NK2 homeobox 1)
- NOG (noggin)
- NOTCH1 (notch receptor 1)
- OGT (O-linked N-acetylglucosamine (GlcNAc) transferase)
- PBLD (phenazine biosynthesis like protein domain containing)
- PDPK1 (3-phosphoinositide dependent protein kinase 1)
- PEG10 (paternally expressed 10)
- PIN1 (peptidylprolyl cis/trans isomerase, NIMA-interacting 1)
- PMEPA1 (prostate transmembrane protein, androgen induced 1)
- PPARA (peroxisome proliferator activated receptor alpha)
- PPARG (peroxisome proliferator activated receptor gamma)
- PPM1A (protein phosphatase, Mg2+/Mn2+ dependent 1A)
- PRDM16 (PR/SET domain 16)
- RBBP4 (RB binding protein 4, chromatin remodeling factor)
- RBBP7 (RB binding protein 7, chromatin remodeling factor)
- RBPMS2 (RNA binding protein, mRNA processing factor 2)
- SAP30 (Sin3A associated protein 30)
- SAP30L (SAP30 like)
- SF3B3 (splicing factor 3b subunit 3)
- SIN3A (SIN3 transcription regulator family member A)
- SINHCAF (SIN3-HDAC complex associated factor)
- SIRT1 (sirtuin 1)
- SKI (SKI proto-oncogene)
- SKIL (SKI like proto-oncogene)
- SKOR1 (SKI family transcriptional corepressor 1)
- SKOR2 (SKI family transcriptional corepressor 2)
- SLC2A10 (solute carrier family 2 member 10)
- SMAD6 (SMAD family member 6)
- SMAD7 (SMAD family member 7)
- SMURF1 (SMAD specific E3 ubiquitin protein ligase 1)
- SMURF2 (SMAD specific E3 ubiquitin protein ligase 2)
- SNX25 (sorting nexin 25)
- SNX6 (sorting nexin 6)
- SORL1 (sortilin related receptor 1)
- SOST (sclerostin)
- SOSTDC1 (sclerostin domain containing 1)
- SPART (spartin)
- SPRED1 (sprouty related EVH1 domain containing 1)
- SPRED2 (sprouty related EVH1 domain containing 2)
- SPRED3 (sprouty related EVH1 domain containing 3)
- SPRY1 (sprouty RTK signaling antagonist 1)
- SPRY2 (sprouty RTK signaling antagonist 2)
- STRAP (serine/threonine kinase receptor associated protein)
- STUB1 (STIP1 homology and U-box containing protein 1)
- SUDS3 (SIN3A corepressor complex component SDS3)
- TET1 (tet methylcytosine dioxygenase 1)
- TGFB1I1 (transforming growth factor beta 1 induced transcript 1)
- TMEM53 (transmembrane protein 53)
- TNFAIP6 (TNF alpha induced protein 6)
- TRIM33 (tripartite motif containing 33)
- UBE2D1 (ubiquitin conjugating enzyme E2 D1)
- UBE2D3 (ubiquitin conjugating enzyme E2 D3)
- VASN (vasorin)
- VEPH1 (ventricular zone expressed PH domain containing 1)
- VWC2 (von Willebrand factor C domain containing 2)
- VWC2L (von Willebrand factor C domain containing 2 like)
- WFIKKN1 (WAP, follistatin/kazal, immunoglobulin, kunitz and netrin domain containing 1)
- WFIKKN2 (WAP, follistatin/kazal, immunoglobulin, kunitz and netrin domain containing 2)
- WNT1 (Wnt family member 1)
- ZBTB7A (zinc finger and BTB domain containing 7A)
- ZNF451 (zinc finger protein 451)
